# regulation of fatty acid beta-oxidation

Organism: Arabidopsis thaliana
Source: Gene Ontology annotations
Aspect: biological process
Evidence codes: IBA biological aspect of ancestor; IMP mutant phenotype

Any process that modulates the frequency, rate or extent of fatty acid bbeta-oxidation.

Genes annotated directly (3):
- PMDH2 (peroxisomal NAD-malate dehydrogenase 2): acts upstream of or within, IMP PMID:17376163 | involved in, IMP PMID:17376163
- DEG15 (protease-like protein): involved in, IBA
- PMDH1 (peroxisomal NAD-malate dehydrogenase 1): acts upstream of or within, IMP PMID:17376163

Further genes annotated to more specific terms (3):
AT1G13460 DAL1 PP2A-2

Identifier: GO:0031998
Parent terms: is a regulation of fatty acid oxidation; is a regulation of lipid catabolic process
Regulates: regulates fatty acid beta-oxidation
Child terms with annotated genes: negative regulation of fatty acid beta-oxidation (1); positive regulation of fatty acid beta-oxidation (2)
